Organism: Homo sapiens
Source: Harmonizome dataset GO Biological Process Annotations 2023
Set type: biological process
Association: gene-biological process associations from curated gene annotations
Measurement: association by literature curation

Genes (21):
SLN, LGALS3, CCL2, STC1, EPPIN, PLPP4, SPHK2, CTNNB1, SEMG1, WNK3, CAV3, CCL3, FCRL3, CXCL12, TRIM27, PLN, EGF, PDGFB, PKD2, SLC30A1, PDGFRB

Set: regulation of calcium ion import
Any process that modulates the rate, frequency, or extent of the directed movement of calcium ions into a cell or organelle. (Gene Ontology, GO_0090279)
Link: http://amigo.geneontology.org/amigo/term/GO_0090279
